Organism: Homo sapiens
Source: KEA3, KinomeScan library
Content: kinases bound by a drug in KINOMEscan assays

Kinases bound (58):
- FES (FES proto-oncogene, tyrosine kinase)
- SLC12A7 (solute carrier family 12 member 7)
- ABL1 (ABL proto-oncogene 1, non-receptor tyrosine kinase)
- FER (FER tyrosine kinase)
- ROS1 (ROS proto-oncogene 1, receptor tyrosine kinase)
- COQ8B (coenzyme Q8B)
- CHEK2 (checkpoint kinase 2)
- MAPK7 (mitogen-activated protein kinase 7)
- ULK1 (unc-51 like autophagy activating kinase 1)
- ULK2 (unc-51 like autophagy activating kinase 2)
- INSR (insulin receptor)
- PNCK (pregnancy up-regulated nonubiquitous CaM kinase)
- RPS6KA2 (ribosomal protein S6 kinase A2)
- LTK (leukocyte receptor tyrosine kinase)
- RPS6KA6 (ribosomal protein S6 kinase A6)
- NEK10 (NIMA related kinase 10)
- CLK1 (CDC like kinase 1)
- SBK1 (SH3 domain binding kinase 1)
- CAMKK2 (calcium/calmodulin dependent protein kinase kinase 2)
- PLK4 (polo like kinase 4)
- TNK2 (tyrosine kinase non receptor 2)
- MK03
- ROCK1 (Rho associated coiled-coil containing protein kinase 1)
- IGF1R (insulin like growth factor 1 receptor)
- CLK2 (CDC like kinase 2)
- TSSK1B (testis specific serine kinase 1B)
- PIK3CB (phosphatidylinositol-4,5-bisphosphate 3-kinase catalytic subunit beta)
- ALK (ALK receptor tyrosine kinase)
- CAMK1D (calcium/calmodulin dependent protein kinase ID)
- MKNK2 (MAPK interacting serine/threonine kinase 2)
- PHKG2 (phosphorylase kinase catalytic subunit gamma 2)
- DCLK2 (doublecortin like kinase 2)
- RPS6KA3 (ribosomal protein S6 kinase A3)
- NUAK2 (NUAK family kinase 2)
- CLK4 (CDC like kinase 4)
- MK01
- INSRR (insulin receptor related receptor)
- FLT3 (fms related receptor tyrosine kinase 3)
- LRRK2 (leucine rich repeat kinase 2)
- PHKG1 (phosphorylase kinase catalytic subunit gamma 1)
- EGFR (epidermal growth factor receptor)
- SLK (STE20 like kinase)
- PTK2 (protein tyrosine kinase 2)
- OSR1 (odd-skipped related transcription factor 1)
- DCLK1 (doublecortin like kinase 1)
- MP2K4
- STK32B (serine/threonine kinase 32B)
- STK33 (serine/threonine kinase 33)
- STK39 (serine/threonine kinase 39)
- MYLK (myosin light chain kinase)
- PTK6 (protein tyrosine kinase 6)
- STK32C (serine/threonine kinase 32C)
- STK32A (serine/threonine kinase 32A)
- RPS6KA1 (ribosomal protein S6 kinase A1)
- TTK (TTK protein kinase)
- MAST1 (microtubule associated serine/threonine kinase 1)
- PTK2B (protein tyrosine kinase 2 beta)
- DSTYK (dual serine/threonine and tyrosine protein kinase)

Set: Ceritinib
